Pathway: Intracellular Signalling Through PGD2 receptor and Prostaglandin D2
Species: Mus musculus
Database: SMPDB, Enrichment Map gene sets
Identifier: SMP0000343
Note: members projected from human orthologs

Genes (5):
- Adcy2 (adenylate cyclase 2)
- Gnb1 (guanine nucleotide binding protein (G protein), beta 1)
- Gngt1 (guanine nucleotide binding protein (G protein), gamma transducing activity polypeptide 1)
- Prkacb (protein kinase, cAMP dependent, catalytic, beta)
- Ptgdr (prostaglandin D receptor)
